Organism: Aspergillus nidulans FGSC A4
Source: Gene Ontology annotations
Aspect: molecular function
Evidence codes: IEA electronic annotation

Genes annotated directly (1):
- luA: enables, IEA

GO term: 3-isopropylmalate dehydratase activity
Catalysis of the reaction: (2R,3S)-3-isopropylmalate = (2S)-2-isopropylmalate.
Identifier: GO:0003861
Parent terms: is a hydro-lyase activity
